Gene list: PMC10055287-media-2.xlsx-intersection Genes down-GSAP
Species: Homo sapiens
Database: Enrichr library Rummagene signatures
Study: PMC10055287
Set type: gene sets mined from supplementary tables of open-access papers
Resource: https://rummagene.com/

Labelled down (495):
AAMP, AARSD1, ABCE1, ABHD10, ABI2, ABRACL, ACADSB, ACAT2, ACLY, ACSL6, ACTG1, ACTR10, ACTR1B, ACTR2, ACTR8, AFG3L2, AIG1, ALDH5A1, ALG5, AMN1, ANAPC13, ANXA6, ANXA7, AP1S1, AP2A1,
AP2B1, AP2M1, APLP2, ARCN1, ARF1, ARF3, ARF5, ARL1, ARL4D, ARL6IP1, ARMCX4, ARMCX5, ARMCX5-GPRASP2, ARPC3, ARPC4, ASB8, ATAD1, ATG5, ATP1A1, ATP5F1A, ATP5F1B, ATP5F1C, ATP5F1D, ATP5IF1, ATP5MC3,
ATP5PB, ATP5PD, ATP5PO, ATP6AP2, ATP6V0B, ATP6V0C, ATP6V1D, ATP6V1F, ATP6V1G1, ATRN, ATXN10, ATXN7L3B, BABAM2, BDNF, BEX1, BEX2, BEX3, BMPR2, BOLA2, BOLA2B, BPNT1, BRAF, BTBD10, BZW1, CALM3,
CAMK1G, CAMK2G, CAPNS1, CCDC43, CCK, CCNC, CD99L2, CDC123, CDC42, CDC50A, CDC7, CHCHD2, CHCHD2P9, CHMP1B, CHP1, CIRBP, CLTC, CNOT7, CNTNAP2, COA7, COPG1, COPG2, COPS3, COPS4, COPS6,
COPS8, COX5A, COX6C, COXFA4, CPLX1, CPSF3, CRY2, CUL2, CYC1, CYP51A1, DCTN2, DDB1, DDHD2, DDX1, DDX24, DHX35, DHX57, DLD, DNAJA2, DNAJB14, DNAJC10, DNAJC11, DNAJC19, DNM1L, DPP8,
DPY19L1, DSTN, DYNC1LI1, DYNLT5, EAPP, EBNA1BP2, EIF2S1, EIF4E2, EIF4H, EIF6, EMC4, ENTPD3, EPHA3, EPHA4, EPRS1, EXOC1, EXOSC9, F3, FAM162A, FAM174A, FARSA, FARSB, FBXO21, FDPS, FECH,
FEN1, FH, FIBP, FREM1, FUNDC1, G3BP2, GABARAPL2, GABRD, GAD1, GAD2, GALNT11, GDI1, GDI2, GET1, GGH, GHITM, GLO1, GMPS, GNG3, GOT1, GOT2, GPCPD1, GPD1, GPR3, GPRASP2,
GPX4, GRB2, GREM2, GSS, GSTO1, GUCY1B1, GUF1, H2AC4, H2AC8, HEATR5B, HINT1, HK1, HMGCR, HMGCS1, HNRNPH2, HPF1, HPRT1, HSD17B12, HSPA13, IARS1, ICA1, IL1RAP, IMMT, ISCU, KCNS2,
KGD4, KIFBP, KLHL11, KPNA2, KRR1, KYAT3, LANCL2, LAPTM4B, LCLAT1, LCMT1, LEPROTL1, LNPK, LRPPRC, LSM5, LTN1, LYRM9, MAGED1, MAGED2, MAK16, MAP3K13, MAPRE3, MBTPS2, MCM4, MCTS1, MDH1,
MDH1B, MDH2, MEAF6, MED6, MEST, MFSD8, MKRN2, MMADHC, MMUT, MOAP1, MORN3, MORN4, MPC2, MPPED2, MRPL1, MRPL13, MRPL16, MRPL28, MRPL30, MRPL32, MRPL44, MRPL54, MRPL9, MRPS18A, MRPS21,
MRPS22, MRPS23, MRPS27, MSC, MSMO1, MTX3, MYG1, MYL12A, MYL12B, NAA20, NAP1L2, NAPA, NAPG, NARS1, NCALD, NDFIP1, NDUFA5, NDUFA6, NDUFA7, NDUFAB1, NDUFB1, NDUFB10, NDUFB5, NDUFB8, NDUFC2,
NDUFC2-KCTD14, NDUFS1, NDUFV1, NEDD8, NHP2, NIPSNAP1, NIPSNAP2, NME1, NNT, NREP, NRIP3, NRN1, NRSN2, NSG1, NUDCD3, NUP43, OAT, OLA1, OPA1, OPN3, OR2L13, OR2M2, OR2M3, OR2M5, OR2M7,
OSTF1, OTUB1, OXCT1, PAFAH1B2, PAIP2, PAM, PANX1, PCDH20, PCDHGC5, PCMT1, PCSK1N, PCYOX1, PCYOX1L, PDE10A, PDHA1, PDHB, PEF1, PEX19, PFDN1, PFN2, PGRMC1, PHYH, PITPNA, PJA2, PKM,
PLAA, PLAGL1, PLCXD3, PLEKHB2, PLK2, PNKD, PNPLA8, PNPO, POLR2A, POLR2B, PPA2, PPIA, PPME1, PPP1R2, PPP1R2B, PPP1R2P1, PPP2R1A, PPT1, PRDX2, PRDX5, PRKAR1A, PRKDC, PRMT8, PRPF19, PSMA2,
PSMA4, PSMA5, PSMA6, PSMB2, PSMB3, PSMB4, PSMC1, PSMC2, PSMC3, PSMC5, PSMD1, PSMD14, PSMD6, PTGES3L-AARSD1, PWP1, RAB11A, RAB14, RAB18, RAB2A, RAB4B, RAB7A, RAN, RANBP1, RBBP9, RBM3,
RDH11, REEP5, RGS4, RLIM, RMND1, RPH3A, RRAGA, RRM1, RTCB, RTF1, RUNDC3B, SAPCD1, SC5D, SCAMP1, SCFD1, SCN11A, SDHA, SDHB, SEC31A, SEH1L, SELENOF, SELENOT, SGTB, SKIC8, SKP1,
SLC16A14, SLC19A2, SLC25A3, SLC25A40, SLC25A5, SLC30A9, SLC35B1, SLC39A10, SMIM10, SMIM10L2A, SMIM10L2B, SMIM24, SNRPA1, SNRPB, SNRPD1, SPAG7, SPG7, SPINT2, SPTAN1, SQLE, SRSF2, STAT1, STOML1, STT3A, STX12,
STX1B, STXBP6, SUB1, SUCLA2, SUCLG1, SUMF2, SUPT16H, SUSD1, SV2A, TAF1B, TAF9B, TBC1D9, TIMM17A, TIMM23, TIMM23B, TM7SF2, TMEM135, TMEM14A, TMEM150C, TMEM260, TMX3, TMX4, TPGS2, TPI1, TPST1,
TRAPPC11, TRAPPC9, TSNAX, TSPAN5, TSPAN7, TSPYL5, TTC5, TTC8, TUFM, TXN, TXNDC9, TXNL1, UAP1, UBE2E3, UBE2N, UBE2NL, UBLCP1, UCHL5, UNC13C, UQCRC1, UQCRQ, USP11, USP5, VAMP4, VAPB,
VCP, VDAC3, VGF, VPS11, VPS25, VPS4B, VPS8, VSTM2L, VWA7, WARS1, WBP2, WDR77, XRCC5, XRCC6, YIPF3, YTHDF2, YWHAZ, ZCCHC17, ZFP37, ZNF250
